twi (twist) (part 2 of 2)
Drosophila melanogaster, GTRD 18.06

Method: at least one ChIP-seq meta-cluster of the factor in the promoter, -1000 to +100 bp from the transcription start site

Bound genes, continued:
Fer1HCH, CG2691, Nct, stil, aos, MED25, snoRNA:Psi18S-531, eEF1alpha2, Sec24CD, THADA, E2f1, CG10214, ph-d, CG30383, l(3)73Ah, asRNA:CR43481, Erk7, Nup93-2, Oatp74D, mthl1, lolal, Idh3b, Lrch, ics, run,
seq, HLH54F, asRNA:CR45909, kri, Pp4-19C, CG14427, CG10341, Txl, disco, knon, Arl4, Sar1, eIF3b, snoRNA:Me28S-G2173, CG32066, sws, jumu, CG11537, lncRNA:CR43914, FBgn0259704, gogo, sens, ebd2, CG4440, tea,
Det, CG6712, snoRNA:Psi28S-1060, Ctf4, Dap160, lncRNA:CR44522, CG6282, Cox11, lncRNA:CR44766, Wnt10, CG3216, repo, CG13954, CG12730, Nopp140, fd102C, mRpL2, CG13996, Ctr1A, tin, Sting, trr, Not1, Sfp26Ad, l(1)G0320,
CG6813, odd, CG12851, Mms19, asRNA:CR45612, Btnd, lncRNA:CR45212, CG15312, lncRNA:CR44283, ND-49, AspRS, Cys, CG34342, babo, CG32832, drongo, CG7011, CG13926, DppIII, lncRNA:CR44060, CG3841, CG4593, CG7275, Gbs-76A, CG15628,
bun, lncRNA:CR46010, tapas, CG12182, Nup37, CG12746, Argp, Tnpo, amos, CstF50, Dp, Pngl, RpS27, vig, Eh, CG10413, Idi, CG1316, FBgn0263740, dlp, Bin1, lncRNA:CR46003, Cks85A, prage, Arf4,
hts, Asator, mirr, CG11686, hry, oys, asRNA:CR45270, Hel89B, Sh3beta, Dd, cdm, mir-8, eIF3h, CG15533, Gyc32E, lncRNA:CR44867, sob, CG13334, px, eIF4B, MtnA, mib1, dmrt99B, ham, Crag,
brun, Takl1, Pcyt1, Hsp60A, tara, Elp6, CtsF, red, CG18343, lncRNA:CR44138, ranshi, lola, Mpp6, lncRNA:CR46240, INPP5E, Tom, ND-75, shrb, Pur-alpha, Sec61beta, CG45086, pnt, tRNA:Ala-TGC-1-1, svr, Mitofilin,
CG15202, CG8300, CG18659, lncRNA:CR44318, Arf6, ari-1, REG, agt, vas, lncRNA:CR44594, Amph, sicily, Rev1, CG13380, mira, CG15160, CG18265, ND-B14, fend, anne, CG30159, Gpdh1, Vps2, kune, CG15456,
Ccdc114, CG11583, crol, Naa20A, CG13653, Atxn7, Atg1, CG17977, schlank, CG9030, Grip84, mor, Gclc, elm, CG34228, BORCS7, CG32651, CCT2, CG31522, asRNA:CR44069, CG8034, CG44836, Drak, CG30120, Atg13,
Pino, CG11723, Rilpl, f, CG6765, Usp7, mir-6-3, Smurf, Gsc, 14-3-3zeta, lncRNA:CR45201, CG3358, mGluR, l(2)k09022, SP1029, side, FBgn0004364, CG8180, eIF3f1, lncRNA:CR43817, ox, Rac2, tRNA:Ala-AGC-2-11, CG6191, CG8635,
Ucp4C, CG13430, CG7430, CG5934, Arf1, REPTOR, Kdm4B, CG17163, CG5056, armi, Hem, numb, Rich, CG31809, jigr1, CG10035, mir-4985, jet, CG6425, CG12391, lncRNA:CR46322, lncRNA:CR46000, lncRNA:CR45040, CG34015, CG12594,
scny, chrb, asRNA:CR44390, Rs1, CG10445, Mppe, CG4074, lncRNA:CR44034, lncRNA:CR43280, asRNA:CR46005, CG14050, APC10, CG18048, lncRNA:CR45432, Hmgs, PIG-K, CG14440, Pask, snoRNA:M, NaCP60E, CG4892, Cdk9, Delta, IFT52, Pof,
Top3beta, CG33514, Fbl6, CG14645, Krn, bou, Ace, PlexB, Prp16, CG7133, CG13185, crq, lncRNA:CR45172, Slik, CG12818, Esp, enok, Cad74A, RagC-D, CG12268, tRNA:Trp-CCA-2-2, Rab26, Not11, Spf30, CG17562,
RpL24-like, mrva, mir-79, PIG-T, Syx13, RhoBTB, Wdr37, asRNA:CR45924, CG5535, Tollo, CG31688, Act5C, r-l, CG2247, CG3038, Npc2a, Diap2, puf, Corin, Acbp1, Abcd3, alpha-Man-Ib, CG44001, shn, ND-51,
retn, apt, CG46244, Ac78C, Ddrgk1, CG10383, CG4702, fz2, twi, so, zpg, COX6B, CG10417, Ero1L, CG4230, Nemp, E(spl)m4-BFM, lncRNA:CR46337, alphaKap4, lncRNA:CR44646, Polr3D, CG18132, CG8892, cato, CG42663,
CG9581, Pef, Kua, AP-2alpha, Nmnat, HGTX, snoRNA:Psi28S-1153, tws, pes, eEF1alpha1, CG42307, tio, Ect3, nAChRalpha7, Pex1, CG17724, GlcAT-S, MYPT-75D, Trpm, asRNA:CR45257, Asciz, CG8468, Dp1, CG14036, CG9288,
pont, Act87E, kay, lncRNA:CR44991, Acp36DE, CG7071, lncRNA:CR44149, mib2, qsm, Cmpk, CG6891, NSD, CG43759, Ank2, FBgn0058178, Fbxl7, Myc, Ranbp16, Fib, snoRNA:Or-aca2, sncRNA:204, Gs2, CG16717, snRNA:U2:38ABa, Kdm2,
upd2, Rab14, CG34150, CG46319, snoRNA:SC35-a, rho-6, Scsalpha2, SdhC, dom, Dg, CG7369, CG31211, asRNA:CR45895, CG7560, Pde11, RpS15Aa, TfIIEalpha, CG8379, Adgf-A2, Brd, CtBP, CG13895, rudhira, lncRNA:CR45293, Sans,
CG12206, m-cup, tral, CG33217, Tis11, Grasp65, lncRNA:CR44032, Wsck, dimm, CG2162, CG6153, CG31800, tRNA:Pro-AGG-1-2, Ino80, RasGAP1, asRNA:CR44850, vib, CG10731, CG15019, Surf4, mys, Vps11, CG8036, E(spl)m6-BFM, eIF3a,
Mtap, bocks, svp, Rgl, lncRNA:CR44612, SuUR, CalpB, asRNA:CR43730, mtd, Crk, lncRNA:CR43496, CG3184, Hira, Kpc1, hay, rib, a6, CG42542, MED21, CG5916, Rx, CG5478, Moe, FBgn0039450, wg,
Usp16-45, CG31999, ReepB, Myo81F, sca, lncRNA:CR45029, snoRNA:Me28S-U3344a, comt, CG31516, Alg2, Edg78E, spri, tRNA:iMet-CAT-2-1, CG6966, pod1, CG14490, nvy, CG9921, levy, CG13806, CG1233, CG1074, eIF2alpha, CG7881, rept,
CG15536, ssh, lncRNA:CR44022, CG33158, LManI, scaRNA:MeU5-G38, l(1)10Bb, MED26, Poxn, PRL-1, lncRNA:CR45564, TfIIB, yellow-e3, CG44837, CG42553, zfh2, Vps4, Pgant1, snoRNA:Or-CD11a, atl, CG7239, Rint1, tank, pb, mi,
CG11601, asRNA:CR43948, wal, RpS3A, Abl, lncRNA:CR45258, CG1632, nsl1, Polr2E, CG10584, Scgdelta, drm, lncRNA:CR45400, gcl, CG2608, term, MED6, CG1703, l(1)G0289, JMJD6, idc, CG17266, CG12863, CG30105, Rpn10,
gukh, snoRNA:Me28S-C2645b, alph, SdhAL, Serinc, GLaz, Rack1, Tsp42Ed, RapGAP1, prel, CROT, mir-2c, snoRNA:Me18S-U1356a, CG4806, lncRNA:CR44299, asRNA:CR31429, Alp12, RpL11, CSN4, CG1513, sand, scrt, lncRNA:CR44705, MESK2, lncRNA:CR44713,
asRNA:CR43466, CG14879, Vhl, Zw, sbb, Tdc1, tRNA:Gly-GCC-1-4, mRpL32, CG6106, l(2)gd1, Gclm, CG8773, GstD11, asRNA:CR44896, CG5292, tRNA:iMet-CAT-1-1, Pmm2, eIF4E1, E(spl)malpha-BFM, CG4945, Rlb1, CG3788, daed, lncRNA:CR44621, flfl,
betaGlu, ArgRS, lncRNA:CR43857, Aven, Acer, sl, CG3588, Nek2, CG15528, vir-1, CG3902, lncRNA:CR43887, Traf6, muskelin, Lgr4, Dtwd2, Sdc, CG1360, CG33298, sax, H15, CG9863, CG10581, Mes2, Eno,
lncRNA:CR44339, CG12984, CG43127, CG30349, lncRNA:CR45215, Git, nop5, lncRNA:CR45178, CG30379, CG3764, Gpat4, net, scramb1, caup, lncRNA:CR44842, lbe, slp2, pre-mod(mdg4)-O, Traf4, CG2865, asRNA:CR43425, CR42490, l(2)k01209, Pdk1, CG6833,
Gli, lncRNA:CR45320, CG1750, Brf, CG9514, Nacalpha, Pka-C3, CG34242, FBgn0260441, lncRNA:CR42549, CG13331, CG2926, CG2217, CG1532, CG7148, NANS, Pdss2, tRNA:Lys-TTT-1-1, CG14937, RpL14, tRNA:Pro-AGG-1-4, san, Elba1, scrib, CG3281,
lncRNA:CR44759, E(spl)mgamma-HLH, tai, CG7420, MESR6, CG32075, Ankrd49, Nnp-1, CG9586, CG13955, lncRNA:CR45253, Baldspot, asRNA:CR43460, asRNA:CR46263, CG41099, asRNA:CR45009, CG32982, peng, Amacr, rdgA, asRNA:CR43957, Cadps, lncRNA:CR45440, Kdm5, Lerp,
CG14853, N, orb, CG8736, CG9175, Ptpmeg2, Lnpk, sol, CG1806, lncRNA:CR45169, CG1227, CG8051, kek5, CG43188, CG17486, lncRNA:CR45181, lncRNA:CR44888, Mlf, CG1662, lncRNA:CR44917, RpL36A, put, nmdyn-D6, CG9515, fax,
CG17883, CG30338, Nup205, CG34417, Mcr, lncRNA:CR44310, ph-p, Pi3K21B, mir-2501, tHMG1, Pka-R2, Cdc14, stj, CG6983, Bem46, CG33116, kuk, lncRNA:CR45360, FBgn0003328, Bicra, snoRNA:Psi28S-2444, snoRNA:Me28S-G3255a, lncRNA:CR44985, lncRNA:CR42491, Dpm3,
CG2991, CG11911, lncRNA:CR45911, lncRNA:CR44667, puml, lncRNA:CR44127, CG1907, Spec2, asrij, jbug, lncRNA:CR45480, OdsH, snoRNA:2R:9445205, CG9578, Daao1, Elp4, asRNA:CR43469, CG31650, lncRNA:CR43256, tRNA:Glu-TTC-1-4, snoRNA:U3:9B, mt:tRNA:Pro-TGG, spi, Ccm3, Cyp1,
ND-B17.2, CG14431, pn, CG7213, Ehbp1, Tti1, CG33557, mRpS30, snoRNA:Me28S-A2589a, lncRNA:CR45297, norpA, Rad60, Deaf1, FBgn0036999, Mapmodulin, FBgn0032361, CG5214, lncRNA:CR44366, Prat, MFS9, CG31612, CG30373, CG42496, mRpL27, CG9577,
nonA, CAH7, CG42747, CG40228, CG42809, Acat1, spoon, CG14321, mRpL13, Stt3A, lncRNA:CR45097, CG14947, CG18011, Efa6, EMC7, RpS28a, Poxm, Mcm7, homer, emp, lncRNA:marge, Ptp4E, CG1542, snoRNA:Psi28S-2179, Csp,
feo, Noc2, CG12177, CG7222, FBgn0036998, dmt, E2f2, shep, IKKbeta, lncRNA:CR43650, snsl, CG34324, Or9a, CG17816, mms4, Arl5, Or33c, mri, Lac, mt:tRNA:Tyr-GTA, ACC, CG14434, Men-b, lncRNA:CR45472, CG11629,
Cdc7, dtn, ckn, Drep2, RhoGAP71E, Cp190, RhoGEF4, asRNA:CR46104, dod, CG34396, Inx3, lncRNA:CR46056, MAGE, fzr, kug, CheA56a, cas, CG1910, pasi1, Tao, Crtc, Eip63E, CG32679, CG11109, Mid1,
TfAP-2, Incenp, csw, CG42763, BOD1, l(1)sc, asRNA:CR45366, ball, NUCB1, 14-3-3epsilon, CG13018, mir-968, FBgn0284250, His3.3A, CG11777, lncRNA:CR43918, CG34164, Pli, ttm50, CG42245, snoRNA:Me28S-G3113a, cv-c, sm, CG13560, Sry-delta,
Chd1, Mt2, Lrt, Rpn8, IntS4, vex, crb, RpL37-1, CG44325, CG43345, Trmt112, CG12885, Ocho, CG31710, Nop60B, CG13300, CG4294, Nhe3, CG4497, loco, lncRNA:CR45556, Gbeta13F, bowl, Rap2l, sr,
CG8611, mrn, Ripalpha, Boot, lncRNA:CR45793, kon, CG18094, CG2889, Dbp73D, Tango10, asRNA:CR44095, mir-6-1, frc, mir-3645, snRNA:U2:38ABb, CG31220, mTor, Rbp1, Tbh, CG2145, CG33672, Egm, pre-lola-G, dnk, Taldo,
Agpat4, IntS12, eIF4H1, Nin, Pect, lncRNA:CR45464, Nhe2, CG31109, CG15717, Chrac-16, NimC4, eya, UGP, ltl, eIF2Bdelta, CG5445, Dys, CG3386, Snp, CG1575, FBgn0037010, E(var)3-9, CG44774, onecut, grsm,
lilli, asRNA:CR45889, yrt, Unc50, CG7692, CG8414, sni, vvl, asl, CG43954, wuho, mspo, DZIP1, CG13674, snRNA:U5:38ABb, Raf, Nrx-IV, Fibp, mRpL12, CG31223, Mob4, hppy, CG12379, asRNA:CR43833, lncRNA:CR45609,
eIF3l, CG4576, Liprin-alpha, ClpX, l(2)05287, CG12402, Hr3, snRNA:U6:96Ab, FBgn0028974, CG7058, lncRNA:CR44461, CG14968, Nipped-B, Nuak, Psf3, Ost48, Dhpr, lncRNA:CR44222, La, puc, CG2059, corto, CG8654, CG9839, chic,
D19B, HDAC6, Atg8a, Aptx, Gr85a, POSH, Cam, Dso2, Nhe1, CG14210, MFS16, lncRNA:CR44939, CG7706, how, CG15186, Mip, GEFmeso, RpL10, unc-119, if, Bap170, Mtl, Dbp80, lncRNA:CR32218, CG43867,
CG13912, Atx-1, Dph1, Ipo9, shi, Ube3a, Rab3-GEF, CG9849, kek2, mab-21, Zyx, crok, asRNA:CR44368, Cep164, ix, sdt, snoRNA:Me18S-C419, eIF2D, snoRNA:Psi18S-1086, slif, jeb, CG6465, pygo, CG7518, CheB93b,
Ctr9, CG3651, boca, CG7544, LRP1, bys, PolI, kcc, btl, mtt, ND-13B, tll, CG12713, Nup153, CG4949, CG13837, AMPKalpha, CG16779, Mcm10, TfIIA-L, CG9541, Amt, lncRNA:CR34044, CG2921, Adar,
Taf1, CG11050, CG8671, SecS, Srrm1, PMCA, AspRS-m, FBgn0001981, CG11076, Ttd14, klar, CG9609, CG4278, lig, asRNA:CR44982, lncRNA:CR44945, CG7884, lncRNA:CR43995, CG8089, tub, Dyrk3, IntS2, CG32409, SerT, mir-4949,
CG31974, tRNA:Leu-AAG-1-2, amx, MsrA, lncRNA:CR44442, mir-2496, CG12963, CG17078, CG46339, mRpL37, Tim17b, CG3191, CG17776, lncRNA:CR44550, Ppcs, Nup214, lncRNA:CR45959, CG34404, Uhg5, FBgn0037645, siz, Smr, drn, GCS2alpha, Ube4B,
pzg, phyl, Fit1, tRNA:Met-CAT-1-1, Vps16A, Him, CG12420, RIOK2, Aduk, Dic1, lncRNA:CR43314, bug, mrt, Cip4, CG31626, Ogdh, Btk, ry, CG14130, mir-6-2, Polr2A, CG4975, SPoCk, lncRNA:CR33987, timeout,
CG43742, bnl, CG12848, Gasp, RpS21, CG18135, CG8132, Ref2, CG7506, Nepl7, Usp32, Nubp2, insv, Lipt1, CG2246, spg, CG42662, CG7997, Set2, asRNA:CR43467, waw, l(3)L1231, Cdk4, mRpL21, CG9643,
mIF2, CG3156, east, MED18, Mnr, pico, GstT4, prd, PDCD-5, CG8010, tna, Kap-alpha1, Cen, CG15117, Snx27, PIG-L, bcn92, CG9171, Pgant9, ebd1, mir-954, Tm1, HLH4C, asRNA:CR44989, CG42238,
bonsai, pkaap, AlaRS, Sox14, RpS6, lncRNA:CR46004, CG44249, lncRNA:CR45998, pyr, Fas3, snoRNA:Psi28S-2949, Doc1, dbr, phr, wap, cutlet, Klp10A, CG7785, Oatp26F, FBgn0022772, MED31, Rcd-1r, lncRNA:CR43804, sll, lncRNA:CR45588,
Cbs, CG10663, lncRNA:CR45913, CG33127, mago, CG4743, pasi2, CG8389, CG14710, Set, HnRNP-K, Gyc76C, CalpA, Spt7, CG7029, RpS28b, Polr3H, hrg, inc, Pkn, sad, CG12708, lncRNA:CR44683, Miga, Sym,
CG14322, Itpr, Nt5a, CG4619, CG15771, prtp, comm, CG5676, CG30020, Gprk1, lncRNA:CR43421, vig2, kis, RecQ4, Ubqn, pxb, ecd, Rpp21, CG14483, Enoph, Su(var)2-HP2, CARPA, DnaJ-60, VhaM9.7-b, Hsc70-4,
Bcat, lncRNA:CR32385, CR33283, CG17652, LManII, CG7879, fy, Optix, Ssl1, CG4854, CG15236, lncRNA:CR45608, Pal1, CG5033, bora, Mtp, CG4293, Dscam4, Jasper, Tret1-1, Vajk1, galla-1, Mccc1, Lim3, CG32486,
nab, ND-13A, drl, FBgn0051713, Dis3, Df31, ReepA, slv, kuz, amn, mRpS16, shv, dib, lin-52, NaPi-III, CG14694, chb, hh, sncRNA:641, cv-d, lncRNA:CR44103, en, CG31106, Lgr3, CG11755,
lncRNA:CR44919, CG9281, His3.3B, CG11961, CG10628, qless, lncRNA:CR44731, ash2, Cth, CG11655, CG2930, CG13287, NdufV3, PVRAP, CG10561, Gr97a, dpr17, lncRNA:CR44868, CG9902, CG32448, chif, CG15482, Sp1, tRNA:Arg-TCT-1-1, CG32053,
Mul1, fs(1)K10, Hmt4-20, CG3085, aus, Notum, jvl, bon, MRP, CG2875, CG2017, Vamp7, PNUTS, clu, Nop10, Ntf-2, kibra, snoRNA:Me28S-U2134b, Rpp25, CG1812, trbd, Lsm12a, CG17124, asRNA:CR43478, CG15283,
Keap1, CG5435, lncRNA:CR46006, CG3918, sip3, magu, Mst85C, CG5151, Vha68-2, mir-4912, CG13239, lncRNA:CR44719, CG18764, Dek, Rho1, Con, dsx, lncRNA:CR43639, Idh3a, lncRNA:CR44591, CG11409, Polr1E, GPHR, CG12301, slam,
Tmtc3, tRNA:Tyr-GTA-1-8, Moca-cyp, CG16956, lncRNA:CR44726, CG1344, rgr, SH3PX1, cype, Sbds, Ca-alpha1T, lncRNA:CR45138, RpL21, Hand, FBgn0261353, insc, asRNA:CR45621, lectin-28C, Fim, Cdep, Edc3, CG7386, LanB1, CG17168, CG33725,
sncRNA:254, FBgn0039959, CG3198, mir-4962, ATPsyndelta, lncRNA:CR44499, lncRNA:bxd, RpL22, dpr8, me31B, FBgn0021818, CG11658, wb, lncRNA:CR44294, Nle, mRpL16, PpN58A, mRpS18B, CG42674, HmgD, CG2310, Mvk, CG32263, CG33752, lncRNA:CR45298,
Pkc53E, CG42371, PolE1, laza, Dlc90F, CG42784, Chrac-14, pnut, CG3071, Pex13, COX4L, CR31953, al, Nup160, wac, Shrm, lncRNA:CR45668, Kap3, snoRNA:Psi18S-110, Poc1, lncRNA:CR45352, Clbn, CG3009, RYBP, Cdc16,
bbg, ABCB7, snRNA:U6:96Aa, snRNA:U1:95Cb, lncRNA:CR42721, sncRNA:430t, lncRNA:CR42755, lncRNA:CR34052, CG1902, CG10479, lov, Cul5, RhoGEF2, Act57B, Cpsf160, D19A, CG11596, CG13384, nahoda, Unc-76, Eip75B, KrT95D, Zip102B, NetB, Ih,
asRNA:CR45396, eRF1, Ntan1, c12.1, lncRNA:CR42651, lncRNA:CR45888, asRNA:CR43809, CG10375, CG33169, CG12081, snoRNA:Psi28S-291, CG17803, ClpP, lncRNA:CR44230, CG42391, CG33704, Klf15, CG3625, HmgZ, Su(dx), Nasp, mt:tRNA:Ser-TGA, Chchd3, PNKP, Cp110,
CG9215, CG8360, wmd, lncRNA:CR44763, Nrg, roh, Atg16, lncRNA:CR43431, stg, cpo, lncRNA:CR43856, Naxe, CG33136, Rad23, CG14450, Ama, lncRNA:CR45915, Lgr1, Ddx1, peb, gdl, DCP2, CG42272, CG15625, Nsf2,
orion, CG15027, CG4364, Xpc, CG5377, CG2698, ttk, CG7394, esn, Galk, unc-104, NP15.6, ND-24, slmo, Smu1, CG3505, ps, CG14014, ctrip, IscU, JMJD4, dsd, CG7453, regucalcin, pum,
lncRNA:iab4, Rab21, heca, ImpL2, FBgn0259979, Fdh, CG8152, Uros1, l(2)dtl, CG11563, CG12702, sqh, CG2004, pds5, Phb1, CG14505, lncRNA:CR45187, ktub, CG8026, fru, Trmt6, Ubr3, kairos, Galphaq, CG43102,
CG8249, mtgo, CG4970, pcm, ap, Tim9a, Sps2, Alr, Tmem18, hdm, CG8003, CG7099, Pdxk, Rb97D, gb, ca, park, EcR, Pi3K59F, Rpi, tyf, CG15445, pr, Uba4, Fur1,
nau, CycD, Fic, jing, CG10903, RpL18A, Mlc-c, FBgn0035416, asRNA:CR45126, mir-315, dunk, eEF1delta, Calx, CG5888, snoRNA:Me28S-C3227a, Vsx2, l(2)k09913, Usp2, PolrMT, Zip71B, car, CG12237, Dll, Fas1, DIP-epsilon,
CG5346, Unr, FBgn0027885, Nmda1, JhI-21, PEK, Hr39, Wnt4, Mst36Fa, cnc, CG43850, Sgf11, CG31229, pit, geminin, CG34001, CG5953, lncRNA:CR45533, snRNA:U2:14B, SMSr, CG4610, lncRNA:CR46014, Naa30A, Snap29, mRpL53,
cmpy, CG7156, noi, Hmr, CG32681, pelo, pan, PIP5K59B, esc, MFS3, subdued, yem, opa, CG10376, Egfr, DAAM, sas, CG12811, Lamtor2, ems, Golgin97, Spc25, lncRNA:CR45168, CG10864, CG5569,
CG10254, CG31381, alpha-Est1, lncRNA:CR44737, CG13003, fd96Cb, CG33144, CenG1A, snoRNA:Me28S-U2134a, MED19, CG14630, CG3548, CG12448, ND-B17, Cdc5, Pus1, snoRNA:Psi18S-1347c, Mpc1, CG34293, TfIIFalpha, CG8155, Sxl, CLIP-190, CG13454, GATAe,
ERR, Nf-YB, CG30122, Dbx, CG18170, mir-4957, mt:ND4L, CG31141, aurA, Ldsdh1, Indy, Nrx-1, CG15199, ths, Eig71Ee, CG4199, Ras85D, lncRNA:CR44478, Fit2, CG15390, usp, fand, NC2beta, lawc, eRF3,
Unc-115a, CG31041, CG13217, lncRNA:CR44440, CG4287, CG13992, lncRNA:CR45805, CG2225, CG12236, Tmem214, dnt, Dscam1, Scr, CG2006, OXA1L, CG44290, snoRNA:Psi28S-3327a, CG15443, IP3K1, gw, Alg3, lncRNA:CR44994, sgl, asRNA:CR44866, Taf4,
CG42748, sn, Elba2, Pde8, CG1677, His2Av, lncRNA:CR46113, dnc, Sulf1, Aprt, tld, lncRNA:CR43651, CG9286, CG12910, ncm, PIG-Z, mir-982, CG5521, asRNA:CR46093, asRNA:CR45518, CG17574, lncRNA:CR46009, MED1, asRNA:CR45873, mura,
DCTN4-p62, Tom40, Prosalpha4T1, ArgRS-m, CG12581, CG13465, hiw, Kat60, zld, CG1271, dac, myo, CG10194, CG5776, CG10565, mRpS9, CG15747, CG45085, Hcf, AstC-R1, lncRNA:CR44048, NetA, Nelf-A, Sec13, CG6345,
asRNA:CR46070, lncRNA:CR45438, klg, ValRS, CG13671, hbn, Ppn, Rcd5, lncRNA:CR30055, Ctl2, Jarid2, Polr3E, msn, RabGGTa, CG3500, lute, cno, CG5895, RabX1, stc, Gabat, Noc3, wntD, CG33203, Nbr,
Fpgs1, Lar, Bsg, Paics, asRNA:CR44124, CG8204, lncRNA:CR44931, CG3337, Fer3, sw, Nup44A, asRNA:CR43629, twin, exu, lncRNA:CR45699, sina, Pi3K68D, Rrp40, Cubn2, kirre, ctp, mfas, RhoGAP93B, bnk, robo2,
bru2, CG13427, Pif1B, CG5611, asRNA:CR44690, ato, pio, Ran, phr6-4, Hydr2, Cyp6a22, Ubc10, jb, wech, alpha-Man-Ia, CG46307, Cul1, Irbp18, CG4238, CG9896, His2A:CG33865, Rsf1, kkv, Rnf146, RpL23,
Ugt36A1, lncRNA:CR46127, Ilp6, Agpat1, pst, Ets65A, Gnpat, SIFa, rictor, emb, Rbp6, CG17490, danr, Dbct, asRNA:CR45160, vnd, moody, fuss, Rap1, Fatp3, pyd, CG14995, CG30015, msps, CG43658,
LysRS, Spt, CG9114, tRNA:Asp-GTC-2-1, asRNA:CR44841, cerv, stx, mio, TTLL4A, tRNA:Pro-CGG-2-3, CG14408, CG5112, sds22, Tmhs, prd1, Hmgcr, mt:tRNA:Leu-TAA, CG10939, LanA, CR33315, lncRNA:CR45937, CG2909, CG13339, lncRNA:CR44999, CG9593,
step, lms, lva, Vps39, lncRNA:CR44276, Rcd4, lncRNA:CR45658, IntS1, Trl, pnr, Inx2, CG12985, CG15111, Cph, CG4282, dnr1, CG8176, Kdm3, Tsp26A, Herp, Usp30, Utx, lncRNA:CR42719, FBgn0285962, Plod,
CG13204, CR33222, CG13295, CG10809, sesB, HUWE1, Capr, caly, CG2854, Srp54, lncRNA:CR43654, ND-B18, Doc3, Ing5, app, Tcs6, g, CG34431, Ilk, lncRNA:CR43963, Csk, SsRbeta, lncRNA:CR44041, CG33791, Acsl,
Sardh, CG3919, D12, Ubi-p5E, CG45263, mRpS18C, CG14610, lncRNA:CR43828, l(3)07882, Mad, IFT20, CG7791, CG8461, CG33111, CG12121, CG16787, Manf, Nmdmc, Vrp1, CG44174, lncRNA:CR45914, RpS4, rdx, Ndf, Ufd1,
smo, Mob2, sprt, elB, asRNA:CR44030, cnn, Elba3, CG1640, CG7849, SCCRO4, PolA2, RhoGAP18B, CG42594, CG17597, Edem1, CG15715, lncRNA:CR44978, cni, CG42699, CG4596, CG5194, CG34266, Golgin104, Atg18b, Drp1,
fs(1)M3, CG6766, CG4554, upd1, Dph5, CCT5, eyg, egh, rl, CG42613, ScpX, scaRNA:MeU1b-A234, lncRNA:CR45938, unpg, Dus3, Nadk1a, AP-1gamma, CG3527, slx1, Pkc98E, CG2082, swm, CG17625, CG1440, Rnf11,
ocm, Piezo, CycE, snoRNA:Or-CD11c, RhoGAPp190, not, Pop4, CG13609, IFT46, ptc, reb, CG12877, Tango11, Idh3g, SNCF, mir-1, RIOK1, nAChRbeta3, Snoo, mir-9377, robo1, NTPase, lncRNA:CR31840, pHCl-2, erm,
CG46304, CG43736, alpha-Man-IIb, ena, Nnf1a, Rph, Hrb87F, smp-30, Gs1
